Relations of Homo sapiens RNF182 in MSigDB transcription factor motif sets, through Pathway Commons

RNF182 has its expression controlled by BACH1; BACH2; FOXO4; JUN; MAFG; NFE2L1; PAX2; TAL1; TCF3; TCF4; ZEB1.